microRNA set: ADGRB2
Species: Homo sapiens
Database: miEAA, miRTarBase mature

microRNAs (9):
hsa-miR-6771-5p, hsa-miR-3175, hsa-miR-6731-5p, hsa-miR-8085, hsa-miR-4728-5p, hsa-miR-6746-5p, hsa-miR-4687-5p, hsa-miR-5580-5p, hsa-miR-324-5p
